# negative regulation of cell-cell adhesion mediated by cadherin

Organism: Mus musculus
Source: Gene Ontology annotations
Aspect: biological process
Evidence codes: IBA biological aspect of ancestor; IEA electronic annotation; ISO sequence orthology; ISS sequence or structural similarity

Any process that stops, prevents, or reduces the frequency, rate or extent of cell-cell adhesion mediated by cadherin.

Genes annotated directly (4):
- Rgcc (regulator of cell cycle): acts upstream of, ISO | involved in, IEA; ISO
- Tgfb1 (transforming growth factor, beta 1): involved in, ISS; IEA; ISO
- Nexmif (neurite extension and migration factor): involved in, IBA; ISO; IEA
- Notch4 (notch 4): involved in, ISO

Genes annotated directly: involved in, IEA; ISO (6):
- Bmp6 (bone morphogenetic protein 6)
- Epcam (epithelial cell adhesion molecule)
- Mad2l2 (MAD2 mitotic arrest deficient-like 2)
- Notch1 (notch 1)
- Ppm1f (protein phosphatase 1F (PP2C domain containing))
- Vegfa (vascular endothelial growth factor A)

Identifier: GO:2000048
Parent terms: is a negative regulation of cell-cell adhesion; is a regulation of cell-cell adhesion mediated by cadherin
Regulates: negatively regulates cell-cell adhesion mediated by cadherin
